Disease: familial hypercholesterolemia
Species: Mus musculus
Database: Rat Genome Database disease ontology annotations
Description: A familial hyperlipidemia characterized by very high levels of low-density lipoprotein (LDL) and early cardiovascular disease.
Identifier: DOID:13810
Synonyms: APOA2-RELATED CONDITION; familial hyperbetalipoproteinaemia; familial hypercholesteremia; familial hypercholesterolemias; FH; FHC
Parent terms: is a Hypercholesterolemia; is a Hyperlipoproteinemia Type II
Child terms with annotated genes: autosomal recessive hypercholesterolemia (4); Familial Hypercholesterolemia due to Ligand-Defective Apolipoprotein B (1); Hypercholesterolemia, Autosomal Dominant, 3 (2)
Evidence codes: IAGP association of genotype and phenotype; ISO sequence orthology

Genes annotated directly (21):
- Abca1 (ATP-binding cassette, sub-family A member 1): ISO from ClinVar PMID:19743957
- Abca5 (ATP-binding cassette, sub-family A member 5): ISO from ClinVar PMID:25741868
- Apoa2 (apolipoprotein A-II): ISO from OMIM; ISO from ClinVar PMID:25741868
- Apob (apolipoprotein B): ISO from ClinVar PMID:10208479; ISO from ClinVar PMID:10388479; ISO PMID:3627182; 1 more
- Apoe (apolipoprotein E): ISO from ClinVar; ISO from ClinVar PMID:10213549; ISO from ClinVar PMID:10799751; 1 more
- Atg4d (autophagy related 4D, cysteine peptidase): ISO from ClinVar PMID:20809525
- Ephx2 (epoxide hydrolase 2, cytoplasmic): ISO from OMIM; ISO from ClinVar PMID:10862610; ISO from ClinVar PMID:25741868
- Ghr (growth hormone receptor): ISO from OMIM; ISO from ClinVar PMID:11502828; ISO from ClinVar PMID:12910492
- Gk (glycerol kinase): ISO PMID:10642898
- Ldlr (low density lipoprotein receptor): IAGP from MouseDO; ISO from OMIM; ISO from ClinVar PMID:1000167; 50 more
- Ldlrap1 (low density lipoprotein receptor adaptor protein 1): ISO from ClinVar PMID:11326085
- Mefv (Mediterranean fever): ISO from ClinVar PMID:10090880
- Pcsk9 (proprotein convertase subtilisin/kexin type 9): ISO from ClinVar PMID:10357843; ISO from ClinVar PMID:11668641
- Pon2 (paraoxonase 2): ISO PMID:16776623
- Ppp1r17 (protein phosphatase 1, regulatory subunit 17): ISO from ClinVar PMID:25741868 | susceptibility, ISO from OMIM
- Rbp4 (retinol binding protein 4, plasma): disease progression, ISO PMID:24720534
- Serpine1 (serine (or cysteine) peptidase inhibitor, clade E, member 1): ISO PMID:19004443
- Smarca4 (SWI/SNF related, matrix associated, actin dependent regulator of chromatin, subfamily a, member 4): ISO from ClinVar PMID:1998642
- St6galnac1 (ST6 (alpha-N-acetyl-neuraminyl-2,3-beta-galactosyl-1,3)-N-acetylgalactosaminide alpha-2,6-sialyltransferase 1): ISO from ClinVar PMID:25741868
- Stap1 (signal transducing adaptor family member 1): ISO from ClinVar PMID:26036859
- Zglp1 (zinc finger, GATA-like protein 1): ISO from ClinVar PMID:20809525

Genes annotated directly: ISO from ClinVar (39):
- Oxsm (3-oxoacyl-ACP synthase, mitochondrial)
- Dgkg (diacylglycerol kinase, gamma)
- Pik3c2g (phosphatidylinositol-4-phosphate 3-kinase catalytic subunit type 2 gamma)
- Mbtps2 (membrane-bound transcription factor peptidase, site 2)
- Agpat5 (1-acylglycerol-3-phosphate O-acyltransferase 5)
- Uggt1 (UDP-glucose glycoprotein glucosyltransferase 1)
- Samd8 (sterile alpha motif domain containing 8)
- Hacl1 (2-hydroxyacyl-CoA lyase 1)
- Atp8a1 (ATPase phospholipid transporting 8A1)
- Plekha5 (pleckstrin homology domain containing A5)
- Spty2d1 (SPT2 chromatin protein domain containing 1)
- Pibf1 (progesterone immunomodulatory binding factor 1)
- Ocrl (OCRL, inositol polyphosphate-5-phosphatase)
- Pla1a (phospholipase A1 member A)
- Napepld (N-acyl phosphatidylethanolamine phospholipase D)
- Agk (acylglycerol kinase)
- Slc27a2 (solute carrier family 27 (fatty acid transporter), member 2)
- Plcb4 (phospholipase C, beta 4)
- Dgkh (diacylglycerol kinase, eta)
- Mib1 (MIB E3 ubiquitin protein ligase 1)
- Pip5k1b (phosphatidylinositol-4-phosphate 5-kinase, type 1 beta)
- Olr1 (oxidized low density lipoprotein (lectin-like) receptor 1)
- Sqle (squalene epoxidase)
- Inpp5f (inositol polyphosphate-5-phosphatase F)
- Lactb (lactamase, beta)
- Rchy1 (ring finger and CHY zinc finger domain containing 1)
- Gpd1 (glycerol-3-phosphate dehydrogenase 1 (soluble))
- St6galnac5 (ST6 (alpha-N-acetyl-neuraminyl-2,3-beta-galactosyl-1,3)-N-acetylgalactosaminide alpha-2,6-sialyltransferase 5)
- Ffar1 (free fatty acid receptor 1)
- Inpp4b (inositol polyphosphate-4-phosphatase, type II)
- Abca8b (ATP-binding cassette, sub-family A member 8b)
- Sptlc2 (serine palmitoyltransferase, long chain base subunit 2)
- Plekha3 (pleckstrin homology domain containing A3)
- Fnta (farnesyltransferase, CAAX box, alpha)
- Pikfyve (phosphoinositide kinase, FYVE type zinc finger containing)
- Bpnt1 (3'(2'), 5'-bisphosphate nucleotidase 1)
- Esco2 (establishment of sister chromatid cohesion N-acetyltransferase 2)
- Cckbr (cholecystokinin B receptor)
- Agmo (alkylglycerol monooxygenase)
